Transcription factor: ZNF213 (zinc finger protein 213)
Species: Homo sapiens
Database: ChEA3 tissue library, prostate
Content: genes co-expressed with the factor in samples of this tissue

Co-expressed genes (300):
RUSF1, PIGQ, RAB40C, NPRL3, FAM234A, SCAMP4, DECR2, ATN1, SUFU, VPS37C, PSKH1, TBC1D10B, TSC2, SIGIRR, AP2A2, TMEM25, HAGH, POLL, ZNF764, ROGDI, BRF1, TUT1, KCTD13, DYRK1B, FAM3A,
FBRS, PCGF2, GRK2, HID1, RHOT2, WBP2, DNAJC4, TBCD, MGRN1, TBC1D17, NLRX1, TAB1, STIM1, ULK3, ELMO3, E4F1, KLHL26, MAST3, TAOK2, ITPK1, SIRT3, LHPP, GRINA, LRSAM1, ARHGAP1,
FKBP8, SLC25A35, FCSK, PAK4, ZBTB7B, CLBA1, ARHGDIA, PTPRF, CLSTN1, THRA, NHSL3, MLLT1, MPND, MAZ, CAMSAP3, PRR14, GLYR1, TLE3, DEAF1, TMEM134, PWWP2B, PLPPR2, ATP13A1, SLC26A11, SIRT2,
SH3GLB2, RNPS1, ABCA3, SYVN1, CXXC1, FAAP100, RHBDD3, AKT1, PGAP2, RAB11FIP3, ATP6V0C, CHERP, ADCK1, FLYWCH2, SMPD1, MAP1S, RNF208, CORO1B, MAPK8IP1, ABCA2, BTBD2, MLST8, C2CD2L, SYNE4, USP20,
MBD6, WDR90, GNB2, SDR39U1, CDIPT, NECAB3, IFT140, NMRAL1, ARMC5, NUBP2, RNF40, PPDPF, PIK3R2, LDB1, TELO2, COPE, TBKBP1, SGF29, MKNK2, RNF167, PHRF1, PRPF40B, FLYWCH1, HDAC10, SNTA1,
POLDIP3, ARRDC1, SPRYD3, TBC1D9B, UNKL, NSMF, XAB2, WIZ, ARHGAP33, GGT7, WFIKKN1, LRP3, PGAP6, ULK1, RPL28, CRACR2B, PIDD1, GET4, CSNK1D, VASN, GATA2, CDK20, OSBPL5, UNC45A, CD276,
SNX15, SLC38A10, HMG20B, WDR24, ATP6AP1, HOXB13, TPRN, CDIP1, MARCKSL1, GPS1, GPR137, TMEM80, CASTOR1, PPIL2, FBXW4, CASKIN1, DUSP8, DPP7, SPHK2, SCYL1, PTPN23, TOLLIP, PGAP3, ZER1, RNF31,
FBF1, INPPL1, MLF2, SLC7A8, ZNF446, PEX16, HCFC1R1, METTL26, ECH1, CC2D1A, TMEM175, LRRC56, CACNB3, LLGL2, ZNF747, VPS4A, ARHGEF16, KLHL25, PACS2, KAT2A, LCN12, ERBB2, PTMS, BRAT1, SRCIN1,
ESRP2, SLC67A1, PAGR1, REPIN1, ZNF358, MAP3K11, PATZ1, NHERF1, TOM1L2, PTOV1, NKIRAS2, CDC42BPG, DUS1L, SGSM3, STARD3, ZNF598, SCAF1, ASCC2, FBRSL1, ZBTB42, RAB3IL1, KCNJ11, PTPN6, CNNM3, TEX22,
NPDC1, ZBTB45, ARVCF, RAB26, PCNX3, BCKDK, RAB5C, POLR3H, B3GAT3, CNOT12, PKD1, HSD17B1P1, EMD, TRPT1, TADA3, CD81, ZNF319, AP1B1, NHERF2, ENKD1, BET1L, MAP3K10, PIEZO1, OCEL1, TOM1,
PRRC2A, PLXNB3, ACBD4, GDI1, LRRC27, ARFGAP2, ZMYND15, RTL8A, TNFSF13, MAPK3, ATPAF2, PRR36, UBALD1, NUDT16L1, INTS15, GNA11, PTPA, SCAP, MOB3A, ACP2, GHDC, RAI1, CEP170B, TMEM219, VPS26B,
GIT1, DCXR, LMF1, CYB561, BCAT2, MAP2K2, PLXNB2, DENND6B, P3H4, USP19, CBX6, ZNF524, ARF1, HIP1R, DCAF11, HPN, SELENOO, ACTL10, NRL, COQ4, EFS, GMIP, HNRNPUL2-BSCL2, ZNF653, EVI5L
